Curated Gene Ontology annotations of one organism
Evidence codes: EXP inferred from experiment; IDA direct assay; IEP expression pattern; IMP mutant phenotype; IPI physical interaction; ISS sequence or structural similarity; NAS non-traceable author statement; TAS traceable author statement

cytoplasmic viral factory (cellular component, GO:0039714)
- 1a (Replicase polyprotein 1a): located in, IDA PMID:23943763
- rep (Replicase polyprotein 1ab): located in, IDA PMID:23943763

double membrane vesicle viral factory outer membrane (cellular component, GO:0062243)
- 1a: located in, TAS
- rep: located in, TAS

endopeptidase complex (cellular component, GO:1905369)
- rep: part of, IPI PMID:20489209

endoribonuclease complex (cellular component, GO:1902555)
- rep: part of, IPI PMID:18045871

exoribonuclease complex (cellular component, GO:1905354)
- rep: part of, IPI PMID:29279395

extracellular region (cellular component, GO:0005576)
- 3a (ORF3a protein): located in, TAS

host cell Golgi apparatus (cellular component, GO:0044177)
- N (Nucleoprotein): located in, IDA PMID:17210170
- 1a: located in, ISS
- rep: located in, ISS
- E (Envelope small membrane protein): located in, IDA PMID:21450821
- 7a (ORF7a protein): located in, IDA PMID:26378163
- SARS-CoV nucleocapsid complex: located in, IDA PMID:17210170

host cell Golgi membrane (cellular component, GO:0044178)
- E: located in, EXP PMID:24788150; located in, EXP PMID:21450821
- 6 (ORF6 protein): located in, EXP PMID:17108045; located in, EXP PMID:17596301

host cell cytoplasm (cellular component, GO:0030430)
- 1a: located in, EXP PMID:23943763; located in, ISS
- 9b (ORF9b protein): located in, EXP PMID:21637748; located in, EXP PMID:22820404
- rep: located in, IDA PMID:18305050; located in, EXP PMID:23943763; located in, ISS
- 6: located in, EXP PMID:22820404

host cell endoplasmic reticulum (cellular component, GO:0044165)
- 1a: located in, ISS
- 9b: located in, IDA PMID:17448558
- rep: located in, ISS
- 7a: located in, IDA PMID:26378163

host cell endoplasmic reticulum membrane (cellular component, GO:0044167)
- 6: located in, EXP PMID:17108045; located in, EXP PMID:17596301; located in, EXP PMID:17532020

host cell endoplasmic reticulum-Golgi intermediate compartment (cellular component, GO:0044172)
- N: located in, IDA PMID:17210170
- E: located in, EXP PMID:20861307

host cell endoplasmic reticulum-Golgi intermediate compartment membrane (cellular component, GO:0044173)
- S (Spike glycoprotein): located in, EXP PMID:20861307

host cell endosome (cellular component, GO:0044174)
- 1a: located in, ISS
- rep: located in, ISS

host cell membrane (cellular component, GO:0033644)
- rep: located in, NAS PMID:23943763
- SARS-CoV NSP3-NSP4-NSP6 complex: located in, NAS PMID:23943763

host cell mitochondrion (cellular component, GO:0033650)
- 9b: located in, IDA PMID:25135833
- 7a: colocalizes with, IDA in interaction with taxon 9606 PMID:17428862
- 3b (ORF3b protein): located in, EXP PMID:16682811

host cell nucleus (cellular component, GO:0042025)
- N: located in, EXP PMID:18155731
- 9b: located in, EXP PMID:21637748

host cell perinuclear region of cytoplasm (cellular component, GO:0044220)
- N: located in, IDA PMID:17210170

mRNA capping enzyme complex (cellular component, GO:0031533)
- rep: part of, IPI PMID:22022266

membrane (cellular component, GO:0016020)
- S: located in, NAS PMID:30102747
- SARS-CoV Spike - human ACE2 receptor complex: located in, NAS PMID:30102747

mitochondrial outer membrane (cellular component, GO:0005741)
- 9b: located in, IDA PMID:25135833
- SARS-CoV 9b complex: located in, IDA PMID:25135833

outer mitochondrial membrane protein complex (cellular component, GO:0098799)
- 9b: part of, IPI PMID:16843897

plasma membrane (cellular component, GO:0005886)
- N: located in, TAS
- 7a: located in, TAS
- M (Membrane protein): located in, TAS
- 3a: located in, TAS; located in, IDA PMID:16894145
- SARS-CoV 3a complex: located in, IDA PMID:16894145

viral RNA-directed RNA polymerase complex (cellular component, GO:0031381)
- rep: part of, IPI PMID:31138817

viral capsid (cellular component, GO:0019028)
- N: located in, TAS

viral envelope (cellular component, GO:0019031)
- S: located in, NAS PMID:30102747
- SARS-CoV cleaved Spike protein complex: located in, NAS PMID:30102747
- SARS-CoV uncleaved Spike protein complex: located in, NAS PMID:30102747

viral nucleocapsid (cellular component, GO:0019013)
- N: located in, IDA PMID:17210170

virion component (cellular component, GO:0044423)
- 9b: located in, IDA PMID:19394665

virion membrane (cellular component, GO:0055036)
- S: located in, TAS
- E: located in, TAS
- 7a: located in, TAS
- M: located in, TAS
- 3a: located in, TAS

voltage-gated potassium channel complex (cellular component, GO:0008076)
- 3a: part of, IPI PMID:16894145

3'-5'-RNA exonuclease activity (molecular function, GO:0000175)
- rep: enables, IDA PMID:16549795; enables, TAS; enables, IDA PMID:22635272
- SARS-CoV 3'-5' exoribonuclease proof-reading complex: enables, IDA PMID:29279395

5'-3' RNA helicase activity (molecular function, GO:0032574)
- rep: enables, TAS

5'-3' RNA polymerase activity (molecular function, GO:0034062)
- rep: enables, EXP PMID:14561748

ATP hydrolysis activity (molecular function, GO:0016887)
- rep: enables, EXP PMID:22615777

DNA binding (molecular function, GO:0003677)
- N: enables, EXP PMID:18561946

ISG15-specific peptidase activity (molecular function, GO:0019785)
- 1a: enables, IDA PMID:17692280
- rep: enables, IDA PMID:17692280

K48-linked deubiquitinase activity (molecular function, GO:1990380)
- 1a: enables, EXP PMID:27203180
- rep: enables, IDA PMID:24854014; enables, EXP PMID:27203180

K63-linked deubiquitinase activity (molecular function, GO:0061578)
- 1a: enables, EXP PMID:24622840; enables, EXP PMID:27164085
- rep: enables, EXP PMID:27164085

RNA binding (molecular function, GO:0003723)
- SARS-CoV NSP10-NSP16 2'-O-methyltransferase complex: enables, IDA PMID:22022266

RNA endonuclease activity (molecular function, GO:0004521)
- SARS-CoV NSP15 complex: enables, IDA PMID:18045871

RNA-directed RNA polymerase activity (molecular function, GO:0003968)
- 1a: enables, TAS
- rep: enables, IDA PMID:22791111; enables, TAS
- SARS-CoV polymerase complex: enables, IDA PMID:31138817
- SARS-CoV replication and transcription complex: enables, NAS PMID:32783916

S-adenosyl-L-methionine binding (molecular function, GO:1904047)
- SARS-CoV NSP10-NSP16 2'-O-methyltransferase complex: enables, IDA PMID:22022266

cysteine-type deubiquitinase activity (molecular function, GO:0004843)
- 1a: enables, EXP PMID:17692280; enables, EXP PMID:12917450
- rep: enables, EXP PMID:17692280; enables, EXP PMID:12917450

cysteine-type endopeptidase activity (molecular function, GO:0004197)
- 1a: enables, IDA PMID:30248143; enables, TAS
- rep: enables, IDA PMID:30248143; enables, TAS

double-stranded RNA binding (molecular function, GO:0003725)
- rep: enables, IDA PMID:22039154; enables, IDA PMID:19875418
- 1a: enables, IDA PMID:22039154
- SARS-CoV 3'-5' exoribonuclease proof-reading complex: enables, IPI PMID:29279395
- SARS-CoV primase complex: enables, IPI PMID:16228002
- SARS-CoV NSP15 complex: enables, IDA PMID:15507608
- SARS-CoV polymerase complex: enables, IPI PMID:19875418

endopeptidase activity (molecular function, GO:0004175)
- SARS-CoV main protease complex: enables, IDA PMID:20489209

helicase activity (molecular function, GO:0004386)
- rep: enables, IDA PMID:12917423

host cell surface receptor binding (molecular function, GO:0046789)
- S: enables, IPI with UniProtKB:Q9BYF1 PMID:18343844
- SARS-CoV cleaved Spike protein complex: enables, IPI PMID:30102747
- SARS-CoV uncleaved Spike protein complex: enables, IPI PMID:30102747

identical protein binding (molecular function, GO:0042802)
- N: enables, IPI with UniProtKB:P59595 PMID:15020242; enables, IPI with UniProtKB:P59595 PMID:15094372; enables, IPI with UniProtKB:P59595 PMID:16214138
- rep: enables, IPI with UniProtKB:P0C6X7-PRO_0000037315 PMID:16228002; enables, IPI with UniProtKB:P0C6X7-PRO_0000037315 PMID:17520018; enables, IPI with UniProtKB:P0C6X7-PRO_0000037315 PMID:33024972
- 1a: enables, IPI with UniProtKB:P0C6U8 PMID:27799534; enables, IPI with UniProtKB:P0C6U8-PRO_0000338263 PMID:18694760; enables, IPI with UniProtKB:P0C6U8-PRO_0000338263 PMID:19153232
- 9b: enables, IPI with UniProtKB:P59636 PMID:16843897; enables, IPI with UniProtKB:P59636 PMID:17520018
- S: enables, IPI with UniProtKB:P59594 PMID:15043961; enables, IPI with UniProtKB:P59594 PMID:16698550; enables, IPI with UniProtKB:P59594 PMID:23486063
- ORF14 (Uncharacterized protein 14): enables, IPI with UniProtKB:Q7TLC7 PMID:17520018
- E: enables, IPI with UniProtKB:P59637 PMID:17520018; enables, IPI with UniProtKB:P59637 PMID:20409569
- M: enables, IPI with UniProtKB:P59596 PMID:23700447
- 3a: enables, IPI with UniProtKB:P59632 PMID:16894145

mRNA 5'-cap (guanine-N7-)-methyltransferase activity (molecular function, GO:0004482)
- rep: enables, TAS; enables, IDA PMID:19208801

methyltransferase cap1 activity (molecular function, GO:0004483)
- rep: enables, IDA PMID:18417574; enables, EXP PMID:22022266; enables, EXP PMID:28158275
- SARS-CoV NSP10-NSP16 2'-O-methyltransferase complex: enables, IDA PMID:22022266

molecular adaptor activity (molecular function, GO:0060090)
- N: enables, EXP PMID:18561946

outward rectifier potassium channel activity (molecular function, GO:0015271)
- SARS-CoV 3a complex: enables, IDA PMID:16894145

protein binding (molecular function, GO:0005515)
- NS7b (Accessory protein 7b): enables, IPI with UniProtKB:P49069 PMID:22046132
- N: enables, IPI with UniProtKB:P59596 PMID:15351485; enables, IPI with UniProtKB:P62937 PMID:15358143; enables, IPI with UniProtKB:P62937 PMID:15688292
- 8b (ORF8b protein): enables, IPI with UniProtKB:Q96P20 (occurs in trans-Golgi network; occurs in cytoplasmic vesicle) PMID:31231549
- rep: enables, IPI with P0C6X7-PRO_0000037314 PMID:22039154; enables, IPI with UniProtKB:P0C6X7-PRO_0000037316 PMID:14962394; enables, IPI with UniProtKB:P0C6X7-PRO_0000037314 PMID:16228002
- 1a: enables, IPI with UniProtKB:P62992-PRO_0000396474 PMID:24531491; enables, IPI with UniProtKB:L5LC70 PMID:28438633; enables, IPI with UniProtKB:P05161 PMID:28438633
- S: enables, IPI with UniProtKB:Q9BYF1 PMID:14647384; enables, IPI with UniProtKB:Q9BYF1 PMID:15479853; enables, IPI with UniProtKB:Q9BYF1 PMID:30102747
- orf8a (SARS ORF8 Ig-like domain-containing protein): enables, IPI with UniProtKB:P46379 PMID:22046132
- 9b: enables, IPI with UniProtKB:O94826 PMID:33060197; enables, IPI with UniProtKB:P0C6X7-PRO_0000037320 PMID:17520018; enables, IPI with UniProtKB:Q7TLC7 PMID:17520018
- 7b (Protein non-structural 7b): enables, IPI with UniProtKB:P59637 PMID:17520018; enables, IPI with UniProtKB:Q19QW5 PMID:17520018; enables, IPI with UniProtKB:Q7Z434 PMID:33845483
- sars9b (Accessory protein 9b): enables, IPI with UniProtKB:P25787 PMID:22046132; enables, IPI with UniProtKB:P27448 PMID:22046132; enables, IPI with UniProtKB:P60866 PMID:22046132
- sars3a (Protein X1): enables, IPI with UniProtKB:Q9Y572 (occurs in lysosome) PMID:30185776
- ORF14: enables, IPI with UniProtKB:P59636 PMID:17520018; enables, IPI with UniProtKB:O14964 PMID:22046132; enables, IPI with UniProtKB:Q13561 PMID:22046132
- E: enables, IPI with UniProtKB:O35843 PMID:16048439; enables, IPI with UniProtKB:Q64373 PMID:16048439; enables, IPI with UniProtKB:P0C6X7-PRO_0000037309 PMID:17520018
- ORF7a (Accessory protein 7a): enables, IPI with UniProtKB:Q9BQB6 PMID:22046132
- ORF6 (ORF6 protein): enables, IPI with UniProtKB:Q7TFA1 PMID:17520018; enables, IPI with UniProtKB:P0C6X7-PRO_0000037315 PMID:17532020
- 7a: enables, IPI with UniProtKB:O43765 PMID:16580632; enables, IPI with UniProtKB:P59594 PMID:16840309; enables, IPI with UniProtKB:P59594 PMID:17520018
- M: enables, IPI with UniProtKB:P59632 PMID:15194747; enables, IPI with UniProtKB:P59595 PMID:15351485; enables, IPI with UniProtKB:P59595 PMID:16053703
- 3a: enables, IPI with UniProtKB:P59596 PMID:15194747; enables, IPI with UniProtKB:P0C6X7-PRO_0000037310 PMID:17520018; enables, IPI with UniProtKB:P59596 PMID:17520018
- 6: enables, IPI with UniProtKB:Q13561 PMID:22046132; enables, IPI with UniProtKB:Q92617 PMID:26320399; enables, IPI with UniProtKB:P52948 PMID:33060197
- 3b: enables, IPI with UniProtKB:Q01196-1 (occurs in nucleus) PMID:22253733

protein dimerization activity (molecular function, GO:0046983)
- rep: enables, IDA PMID:19153232
- 1a: enables, IDA PMID:19153232

single-stranded RNA binding (molecular function, GO:0003727)
- rep: enables, IDA PMID:19875418; enables, IDA PMID:19153232
- 1a: enables, IDA PMID:19153232
- SARS-CoV NSP15 complex: enables, IDA PMID:15507608
- SARS-CoV NSP9 complex: enables, IPI PMID:14962394
- SARS-CoV nucleocapsid complex: enables, IPI PMID:31594639

7-methylguanosine mRNA capping (biological process, GO:0006370)
- rep: involved in, IDA PMID:22022266; involved in, IDA PMID:19208801
- SARS-CoV NSP10-NSP16 2'-O-methyltransferase complex: involved in, IDA PMID:22022266

RNA-templated transcription (biological process, GO:0001172)
- rep: involved in, IDA PMID:22791111

disruption of plasma membrane integrity in another organism (biological process, GO:0051673)
- E: involved in, IDA PMID:15522242

mRNA processing (biological process, GO:0006397)
- rep: involved in, IDA PMID:18417574

membrane fusion (biological process, GO:0061025)
- S: involved in, NAS PMID:30102747
- SARS-CoV cleaved Spike protein complex: involved in, NAS PMID:30102747
- SARS-CoV Spike - human ACE2 receptor complex: involved in, NAS PMID:30102747
- SARS-CoV uncleaved Spike protein complex: involved in, NAS PMID:30102747

negative regulation of defense response to virus (biological process, GO:0050687)
- 9b: involved in, IDA PMID:25135833
- SARS-CoV 9b complex: involved in, IDA PMID:25135833

negative regulation of mitochondrial fission (biological process, GO:0090258)
- 9b: involved in, IDA PMID:25135833
- SARS-CoV 9b complex: involved in, IDA PMID:25135833

obsolete symbiont-mediated suppression of host TRAF-mediated signal transduction (biological process, GO:0039527)
- 1a: involved in, IDA PMID:27164085
- rep: involved in, IDA PMID:27164085

positive regulation of RNA biosynthetic process (biological process, GO:1902680)
- rep: involved in, IDA PMID:22039154
- SARS-CoV primase complex: involved in, IDA PMID:22039154

positive regulation of autophagosome assembly (biological process, GO:2000786)
- 9b: involved in, IDA PMID:25135833
- SARS-CoV 9b complex: involved in, IDA PMID:25135833

positive regulation of ubiquitin-specific protease activity (biological process, GO:2000158)
- rep: involved in, IDA PMID:16306590

positive regulation of viral entry into host cell (biological process, GO:0046598)
- S: involved in, EXP PMID:30102747
- SARS-CoV cleaved Spike protein complex: involved in, EXP PMID:30102747
- SARS-CoV uncleaved Spike protein complex: involved in, EXP PMID:30102747

positive regulation of viral genome replication (biological process, GO:0045070)
- rep: involved in, NAS PMID:22039154
- SARS-CoV primase complex: involved in, NAS PMID:22039154

positive stranded viral RNA replication (biological process, GO:0039690)
- rep: involved in, IDA PMID:22039154; involved in, IDA PMID:19875418
- 1a: involved in, IDA PMID:22039154

protein K48-linked deubiquitination (biological process, GO:0071108)
- 1a: involved in, IDA PMID:17692280
- rep: involved in, IDA PMID:17692280

protein K63-linked deubiquitination (biological process, GO:0070536)
- 1a: involved in, IDA PMID:27164085
- rep: involved in, IDA PMID:27164085

protein autoprocessing (biological process, GO:0016540)
- rep: involved in, IDA PMID:23452147
- 1a: involved in, IDA PMID:23452147

protein processing (biological process, GO:0016485)
- rep: involved in, IDA PMID:20489209
- SARS-CoV main protease complex: involved in, IDA PMID:20489209

receptor-mediated endocytosis of virus by host cell (biological process, GO:0019065)
- S: involved in, NAS PMID:15479853; involved in, NAS PMID:30102747
- SARS-CoV Spike - human ACE2 receptor complex: involved in, NAS PMID:30102747
- SARS-CoV Spike - human CLEC4M lectin complex: involved in, NAS PMID:15479853

receptor-mediated virion attachment to host cell (biological process, GO:0046813)
- S: involved in, IDA PMID:15479853; involved in, NAS PMID:30102747; involved in, IDA PMID:18343844
- SARS-CoV cleaved Spike protein complex: involved in, NAS PMID:30102747
- SARS-CoV Spike - human ACE2 receptor complex: involved in, NAS PMID:30102747
- SARS-CoV Spike - human CLEC4M lectin complex: involved in, IDA PMID:15479853
- SARS-CoV uncleaved Spike protein complex: involved in, NAS PMID:30102747

regulation of cytokine production (biological process, GO:0001817)
- 3b: involved in, IEP PMID:21561061

symbiont entry into host cell (biological process, GO:0046718)
- S: involved in, IDA PMID:15479853; involved in, NAS PMID:30102747
- SARS-CoV Spike - human ACE2 receptor complex: involved in, NAS PMID:30102747
- SARS-CoV Spike - human CLEC4M lectin complex: involved in, IDA PMID:15479853

symbiont-mediated activation of host apoptosis (biological process, GO:0052151)
- 7a: involved in, IDA in interaction with taxon 9606 PMID:17428862

symbiont-mediated activation of host inflammasome-mediated signal transduction (biological process, GO:0141079)
- 3a: involved in, EXP PMID:31034780

symbiont-mediated evasion of mRNA degradation by host via mRNA cap methylation (biological process, GO:0039699)
- G8H305 (Nonstructural protein 14): involved in, EXP PMID:19208801

symbiont-mediated perturbation of host autophagy (biological process, GO:0075071)
- 1a: involved in, IDA PMID:24991833

symbiont-mediated perturbation of host ubiquitin-like protein modification (biological process, GO:0039648)
- 1a: involved in, TAS
- rep: involved in, IDA PMID:16306590; involved in, TAS

symbiont-mediated suppression of host ISG15-protein conjugation (biological process, GO:0039579)
- 1a: involved in, IDA PMID:17692280
- rep: involved in, IDA PMID:17692280

symbiont-mediated suppression of host NF-kappaB cascade (biological process, GO:0085034)
- 1a: involved in, IDA PMID:19369340
- rep: involved in, IDA PMID:19369340

symbiont-mediated suppression of host cGAS-STING signal transduction (biological process, GO:0141074)
- G8H300 (Nonstructural protein 3): involved in, EXP PMID:22312431

symbiont-mediated suppression of host cytoplasmic pattern recognition receptor signaling pathway via inhibition of IRF3 activity (biological process, GO:0039548)
- 1a: involved in, IDA PMID:19369340
- rep: involved in, IDA PMID:19369340

symbiont-mediated suppression of host cytoplasmic pattern recognition receptor signaling pathway via inhibition of MAVS activity (biological process, GO:0039545)
- 9b: involved in, IDA PMID:25135833

symbiont-mediated suppression of host toll-like receptor signaling pathway (biological process, GO:0039722)
- 1a: involved in, IDA PMID:27164085
- rep: involved in, IDA PMID:27164085

symbiont-mediated suppression of host translation (biological process, GO:0039604)
- 1a: involved in, IDA PMID:23035226
- rep: involved in, IDA PMID:23035226; involved in, IDA PMID:18305050

symbiont-mediated suppression of host type I interferon-mediated signaling pathway (biological process, GO:0039502)
- 1a: involved in, IDA PMID:30248143; involved in, IDA PMID:19369340; involved in, ISS
- 9b: involved in, IDA PMID:25135833
- rep: involved in, IDA PMID:30248143; involved in, IDA PMID:19369340; involved in, IDA PMID:18305050
- SARS-CoV 9b complex: involved in, IDA PMID:25135833

symbiont-mediated-mediated suppression of host tetherin activity (biological process, GO:0039587)
- 7a: involved in, IDA PMID:26378163

transmembrane transport (biological process, GO:0055085)
- 3a: involved in, IDA PMID:16894145
- SARS-CoV 3a complex: involved in, IDA PMID:16894145

viral RNA genome packaging (biological process, GO:0019074)
- N: involved in, NAS PMID:31594639
- SARS-CoV nucleocapsid complex: involved in, NAS PMID:31594639

viral RNA genome replication (biological process, GO:0039694)
- rep: involved in, NAS PMID:31138817; involved in, NAS PMID:32277040; involved in, NAS PMID:18045871
- 1a: involved in, IDA PMID:19153232
- SARS-CoV 3'-5' exoribonuclease proof-reading complex: involved in, NAS PMID:29279395
- SARS-CoV NSP15 complex: involved in, NAS PMID:18045871
- SARS-CoV polymerase complex: involved in, NAS PMID:31138817
- SARS-CoV NSP9 complex: involved in, NAS PMID:14962394
- SARS-CoV NSP3-NSP4-NSP6 complex: involved in, NAS PMID:23943763
- SARS-CoV replication and transcription complex: involved in, NAS PMID:32277040

viral budding from Golgi membrane (biological process, GO:0046760)
- E: involved in, IDA PMID:24668816

viral replication complex formation and maintenance (biological process, GO:0046786)
- rep: involved in, NAS PMID:23943763
- SARS-CoV NSP3-NSP4-NSP6 complex: involved in, NAS PMID:23943763

viral transcription (biological process, GO:0019083)
- rep: involved in, IMP PMID:16549795; involved in, IDA PMID:22635272
- 1a: involved in, IDA PMID:22635272

Organism: Severe acute respiratory syndrome-related coronavirus
